Organism: Homo sapiens
Source: Harmonizome
Sets of proteins targeted by drugs by data aggregation

## HYDROCODONE BITARTRATE
Genes: OPRD1, OPRK1, OPRM1

## PCO-371
Genes: PTH1R

## TAS-108
Genes: ESR2, ESR1

## ANTHRANILIC ACID
An aminobenzoic acid that is benzoic acid having a single amino substituent located at position 2. It is a metabolite produced in L-tryptophan-kynurenine pathway in the central nervous system. (Chemical Entities of Biological Interest Ontology, CHEBI_30754)
Genes: HSD17B10

## COMPOUND 43 [PMID: 21173551]
Genes: FPR2

## COMPOUND 2D [PMID: 2153213]
Genes: HMGCR

## FARNESYLTRANSFERASE/GERANYLGERANYLTRANSFERASE INHIBITOR L-778,123
Genes: IL2RA

## ANTI-IGF-1R RECOMBINANT MONOCLONAL ANTIBODY BIIB022
Genes: IGF1R

## [125I]CCL19 (HUMAN)
Genes: CCR7

## SHK TOXIN
Genes: KCNC2

## TADALAFIL
Genes: PDE11A, PDE5A, PDE4A

## NBI-59159
Genes: SLC1A1

## COMPOUND 25 [PMID: 32105470]
Genes: GSTO1

## PHENINDAMINE
Genes: HRH1

## GASTRIN-RELEASING PEPTIDE
Genes: GRPR

## COMPOUND 4D [PMID: 20655626]
Genes: CYP27A1, CYP24A1

## MEBEVERINE
Genes: CHRM5

## N1-DANSYL-SPERMINE
Genes: GRIN2D, GRIN2C, GRIN2A, GRIN2B

## [3H]MARAVIROC
Genes: CCR5

## DEXBROMPHENIRAMINE MALEATE
Genes: HRH1, KCNH2

## NIRAPARIB TOSYLATE MONOHYDRATE
Genes: PARP2, PARP1

## DATPΑS
Genes: P2RY1

## ASPIRIN-TRIGGERED RESOLVIN D1
Genes: TRPV3, FPR2

## FHD-286
Genes: KMT2A

## MLKL COMPOUND 1
Genes: MLKL, KDR, YES1

## BMS-681
Genes: CCR2, CCR5

## [125I][TYR4]BOMBESIN
Genes: NMBR, GRPR

## GRIFOLIC ACID METHYL ETHER
Genes: FFAR4

## AT-403
Genes: OPRL1

## OXYPHENONIUM BROMIDE
Genes: CHRM3, CHRM1, NFE2L2


Collection: DGIdb Drug Targets 2026
